antennal coeloconic sensillum ac4
Drosophila melanogaster, Alliance of Genome Resources curated wild-type expression

Coeloconic olfactory sensillum of the antenna that houses the dendrites of olfactory receptor neurons (ORNs) Ir84a, Ir76a and Ir75d (Benton et al., 2009; Grabe et al., 2016).There are more of these sensilla in females than males (Grabe et al, 2016).

Identifier: FBbt:00110023
Parent terms: is a antennal coeloconic sensillum C3

Genes expressed here (6):
- Ir76b (Ionotropic receptor 76b): (adult stage, RNA in situ) PMID:19135896; (adult stage, in situ reporter) PMID:21940430
- Ir25a (Ionotropic receptor 25a): (adult stage, in situ reporter) PMID:21940430
- Ir8a (Ionotropic receptor 8a): (adult stage, in situ reporter) PMID:21940430
- Ir75d (Ionotropic receptor 75d): (adult stage, RNA in situ) PMID:19135896
- Ir76a (Ionotropic receptor 76a): (adult stage, in situ reporter) PMID:19135896; (adult stage, RNA in situ) PMID:19135896
- Ir84a (Ionotropic receptor 84a): (adult stage, RNA in situ) PMID:19135896
